Ogataea angusta: curated Gene Ontology annotations
Source: UniProt-GOA
Evidence codes: EXP inferred from experiment; IC inferred by curator; IDA direct assay; IGI genetic interaction; IMP mutant phenotype; IPI physical interaction; ISS sequence or structural similarity

Golgi membrane (cellular component, GO:0000139)
- ATG9 (Autophagy-related protein 9): located in, ISS

cytoplasm (cellular component, GO:0005737)
- ATG26 (Sterol 3-beta-glucosyltransferase): located in, ISS
- ATG4 (Probable cysteine protease ATG4): located in, ISS
- ATG13 (Autophagy-related protein 13): located in, ISS
- ARO7 (Chorismate mutase): located in, IC PMID:10894726; located in, ISS
- TIF32 (Eukaryotic translation initiation factor 3 subunit B): located in, ISS
- ATG1 (Serine/threonine-protein kinase ATG1): located in, ISS

cytoplasmic vesicle membrane (cellular component, GO:0030659)
- ATG9: located in, ISS

endoplasmic reticulum lumen (cellular component, GO:0005788)
- BiP (Endoplasmic reticulum chaperone BiP): located in, ISS

endoplasmic reticulum membrane (cellular component, GO:0005789)
- ATG2 (Autophagy-related protein 2): located in, ISS
- ATG9: located in, ISS

nucleus (cellular component, GO:0005634)
- ATG4: located in, ISS

peroxisomal matrix (cellular component, GO:0005782)
- PXP9 (Peroxisomal catalase): located in, ISS
- PEX5 (Peroxisomal targeting signal receptor): located in, ISS

peroxisomal membrane (cellular component, GO:0005778)
- PEX10 (Peroxisome biogenesis factor 10): located in, ISS
- PEX14 (Peroxisomal membrane protein PEX14): is active in, IDA PMID:9009266
- PEX6 (Peroxisomal ATPase PEX6): located in, ISS

phagophore assembly site (cellular component, GO:0000407)
- ATG4: located in, ISS
- ATG13: located in, ISS

phagophore assembly site membrane (cellular component, GO:0034045)
- ATG26: located in, ISS
- ATG2: located in, ISS
- ATG9: located in, ISS
- ATG1: located in, ISS
- ATG16 (Autophagy-related protein 16): located in, ISS

vacuolar membrane (cellular component, GO:0005774)
- ATG8 (Autophagy-related protein 8): located in, ISS

ATP hydrolysis activity (molecular function, GO:0016887)
- BiP: enables, ISS
- PEX6: enables, ISS

FAD binding (molecular function, GO:0071949)
- YNR1 (Nitrate reductase [NADPH]): enables, ISS

chorismate mutase activity (molecular function, GO:0004106)
- ARO7: enables, IDA PMID:10894726; enables, IGI with UniProtKB:P32178 PMID:10894726

molybdenum ion binding (molecular function, GO:0030151)
- YNR1: enables, IDA PMID:15772287

molybdopterin cofactor binding (molecular function, GO:0043546)
- YNR1: enables, IDA PMID:15772287

phosphoribosylamine-glycine ligase activity (molecular function, GO:0004637)
- PUR25 (Bifunctional purine biosynthetic protein PUR2,5): enables, IGI with UniProtKB:P07244 PMID:24135445; enables, ISS

phosphoribosylformylglycinamidine cyclo-ligase activity (molecular function, GO:0004641)
- PUR25: enables, IGI with UniProtKB:P07244 PMID:24135445; enables, ISS

primary methylamine oxidase activity (molecular function, GO:0008131)
- AMO (Peroxisomal primary amine oxidase): enables, EXP PMID:7556609; enables, EXP PMID:9551552

protein binding (molecular function, GO:0005515)
- PEX20 (Peroxin 20): enables, IPI with UniProtKB:Q01495 PMID:17418823
- PEX5: enables, IPI with UniProtKB:Q3ZJZ2 PMID:17418823
- ARO7: enables, IPI with UniProtKB:Q9P4D8 PMID:10894726

protein serine kinase activity (molecular function, GO:0106310)
- ATG1: enables, ISS

sterol 3-beta-glucosyltransferase activity (molecular function, GO:0016906)
- ATG26: enables, ISS

trehalose synthase activity (molecular function, GO:0102986)
- TPS1 (Alpha,alpha-trehalose-phosphate synthase [UDP-forming]): enables, IGI with UniProtKB:P40387 PMID:10419968

ubiquitin protein ligase activity (molecular function, GO:0061630)
- PEX10: enables, ISS

ubiquitin-protein transferase activity (molecular function, GO:0004842)
- PEX4 (Ubiquitin-conjugating enzyme E2 PEX4): enables, ISS

'de novo' IMP biosynthetic process (biological process, GO:0006189)
- PUR25: involved in, IMP PMID:24135445

L-phenylalanine biosynthetic process (biological process, GO:0009094)
- ARO7: involved in, IMP PMID:10894726

L-tyrosine biosynthetic process (biological process, GO:0006571)
- ARO7: involved in, IMP PMID:10894726

chorismate metabolic process (biological process, GO:0046417)
- ARO7: involved in, IDA PMID:10894726

protein import into peroxisome matrix, docking (biological process, GO:0016560)
- PEX14: involved in, IMP PMID:9009266

protein ubiquitination (biological process, GO:0016567)
- PEX4: involved in, ISS

response to unfolded protein (biological process, GO:0006986)
- BiP: involved in, ISS

trehalose biosynthetic process (biological process, GO:0005992)
- TPS1: involved in, IGI with UniProtKB:P40387 PMID:10419968
